GO term: phosphopyruvate hydratase complex
Species: Caenorhabditis elegans
Database: Gene Ontology annotations
Description: A multimeric enzyme complex, usually a dimer or an octamer, that catalyzes the conversion of 2-phospho-D-glycerate to phosphoenolpyruvate and water.
Identifier: GO:0000015
Synonyms: enolase complex
Parent terms: is a catalytic complex; part of cytosol
Aspect: cellular component
Evidence codes: IBA biological aspect of ancestor; IEA electronic annotation

Genes annotated directly (1):
- enol-1 (Enolase): part of, IEA; IBA
